Gene set: myotome development
Species: Danio rerio
Database: FishEnrichr library Phenotype GeneRIF
Set type: genes linked to the term through PubMed papers that mention both

Genes (12):
- crebbp
- meox1 (mesenchyme homeobox 1)
- mespba (mesoderm posterior ba)
- mmp11a (matrix metallopeptidase 11a)
- mmp11b (matrix metallopeptidase 11b)
- mymk (myomaker, myoblast fusion factor)
- myo18aa (myosin XVIIIAa)
- myo18ab (myosin XVIIIA b)
- pou5f3 (POU domain, class 5, transcription factor 3)
- ripply1 (ripply transcriptional repressor 1)
- tbx16l (T-box transcription factor 16, like)
- tm4sf5 (transmembrane 4 L six family member 5)
